Disease: neonatal abstinence syndrome
Species: Xenopus laevis
Database: Alliance of Genome Resources disease annotations
Description: A withdrawal disorder that is characterized by a group of problems that occur in a newborn who was exposed to addictive illegal or prescription drugs while in the mother's womb or postnatally following the discontinuance of drug treatment.
Identifier: DOID:9828
Synonyms: drug withdrawal syndrome in newborn; Neonatal Abstinence Syndromes; Neonatal Passive Addiction; Neonatal Passive Addictions; Neonatal Substance Withdrawal; Neonatal Substance Withdrawals
Parent terms: is a withdrawal disorder; is a syndrome; is a substance-related disorder; is a Infant, Newborn, Diseases
Evidence codes: IEA electronic annotation

Associated genes (10):
- comt.2.S (catechol-O-methyltransferase gene 2 S homeolog): implicated via orthology, IEA based on COMT (Hsa)
- comt.L (catechol-O-methyltransferase L homeolog): implicated via orthology, IEA based on COMT (Hsa)
- comt.S (catechol-O-methyltransferase S homeolog): implicated via orthology, IEA based on COMT (Hsa)
- cyp2b6.L (cytochrome P450 family 2 subfamily B member 6 L homeolog): implicated via orthology, IEA based on CYP2B6 (Hsa)
- oprk1.L (opioid receptor kappa 1 L homeolog): implicated via orthology, IEA based on OPRK1 (Hsa)
- oprk1.S (opioid receptor kappa 1 S homeolog): implicated via orthology, IEA based on OPRK1 (Hsa)
- oprm1.L (opioid receptor, mu 1 L homeolog): implicated via orthology, IEA based on OPRM1 (Hsa)
- oprm1.S (opioid receptor, mu 1 S homeolog): implicated via orthology, IEA based on OPRM1 (Hsa)
- pnoc.L (prepronociceptin L homeolog): implicated via orthology, IEA based on PNOC (Hsa)
- pnoc.S (prepronociceptin S homeolog): implicated via orthology, IEA based on PNOC (Hsa)
